Transcription factor: AKNA (AT-hook transcription factor)
Species: Homo sapiens
Database: ChEA3, ARCHS4 co-expression library
Content: the 300 genes whose expression follows the factor's most closely across public RNA-seq samples

Co-expressed genes (300):
ARHGEF1, FMNL1, ARHGAP45, ARHGAP30, CORO1A, WAS, MYO1F, GRK2, CCDC88B, GMIP, PIK3CD, STK10, PSD4, GPSM3, FGD3, ARRB2, RASGRP2, TMC8, ADGRE5, SUN2, NBEAL2, WIPF1, LSP1, ICAM3, ARHGAP4,
NFAM1, ABTB1, MOB3A, EFHD2, CYTH4, SIPA1, ITGAL, PLCB2, KLF2, HLA-B, CSK, SMAP2, LIMD2, ZDHHC18, RASAL3, HLA-A, ARAP1, ADAM8, HCLS1, FAM78A, ATG16L2, FGR, CD37, STAT6, CYTH1,
ITGB2, ABCA7, TNFRSF10C, HLA-E, CFP, RIN3, TXNIP, CXCR1, GRK6, CXCR2, TBC1D10C, R3HDM4, ARHGAP27, TMC6, ZAP70, XPO6, SH3BP1, NADK, RAC2, DOCK8, SPI1, DPEP2, CEACAM3, BTN3A1, RASGRP4,
ADGRE3, PTPN6, IKZF1, LRRC25, PPP1R18, HCK, SLC12A9, ACAP1, KLF13, VASP, RGS14, PARVG, EVI2B, LILRB3, HLA-C, JAML, NCF2, RNF166, DOCK2, LCP1, FPR1, FRAT1, MYO1G, S1PR4, SEMA4D,
SASH3, ADCY7, FAM157A, TRANK1, GNAI2, MNDA, SIRPB2, CARD11, DEF6, GLT1D1, ALOX5, LRCH4, DOK3, TNFRSF1B, ETS1, YPEL3, P2RY13, RASSF2, MMP25, LFNG, SSH2, CCDC88C, ARHGAP25, PREX1, TCIRG1,
SHKBP1, TYK2, CD7, IL17RA, NCF1B, DENND1C, TGFB1, NCF1C, PTK2B, NCF1, FPR2, TCF7, SIRPB1, RARA, RAB43, MAP3K3, LILRA2, STAT5B, ADGRG3, RASSF5, NLRC5, NLRP1, ATP2A3, PSTPIP1, NCF4,
LCP2, IL16, IL6R, FCN1, SAP25, PHOSPHO1, INPP5D, THEMIS2, NLRC3, LAPTM5, CARMIL2, DENND3, ZBTB7B, SBNO2, UNC13D, MLLT6, SECTM1, PTPRC, CSF3R, RIPOR2, EVL, VNN2, FCGR3B, FRAT2, TLR8,
SELL, FFAR2, RNF44, HCG27, PRKD2, ABHD17A, LILRA1, APBB1IP, CTSS, HRH2, RPS6KA1, EHBP1L1, PACS1, ELF4, SIGLEC5, FAM53B, LYN, FCGR3A, PTAFR, IFITM2, LILRB2, CYBA, CCR3, LILRA6, IL4R,
MXD1, SH3BP2, FYB1, MCL1, FLOT2, MYO9B, TFEB, GVINP1, WDTC1, PBX2, SELPLG, SIGLEC14, C5AR1, ANKRD13D, TNFRSF14, RASA3, PPP1R9B, RGS19, ARHGEF18, CD53, CSNK1G2, MPEG1, LRP10, PROK2, PBXIP1,
ITGAX, OSCAR, LENG8, LITAF, FLI1, FBRS, MEFV, PGGHG, PARP10, IL10RA, CD247, CNN2, CORO7, GIMAP1-GIMAP5, LILRA5, EML3, DENND4B, TAP1, RHOG, RCSD1, SORL1, RASSF3, PILRA, CCDC69, CDC42SE1,
CTDSP1, MSRB1, ZYX, COTL1, DYSF, CD3E, JADE2, KCNAB2, MX2, PRKCD, GIMAP8, CPPED1, TMEM154, IL2RB, IRF1, TAGAP, TLR6, NOP53, AP5B1, TAP2, TEPSIN, CLEC7A, LGALS9, RBM38, P2RY8,
MSN, STK40, PITPNM1, MBOAT7, HK3, AOAH, PTPRJ, SLC45A4, ZNF467, DNM2, APOBEC3A, IQSEC1, PPP6R1, FCMR, TRAF3IP3, PIK3R5, KDM2A, VAV1, PPM1M, MED25, SLC12A6, CHST15, STXBP2, NLRP12, NIBAN1
